Regulator: Atm (ataxia telangiectasia mutated)
Species: Mus musculus
Database: RegNetwork

Targets (52):
Ikbkg Wrn Spo11 Ppp2r1a Msh5 Brca2 Rbbp8 Rpa3 Rad50 Ttc5 Terf2 H2ax Uimc1 Trp53bp1 Xrcc4 Cdk5 Trp53 Top3a Msh4 Mdc1 Fancd2 Rpa1 Mdm2 Nfkbib Rad17
Smc3 Rpa2 Pcna Chek2 Fanci Dmc1 Topbp1 Telo2 Atmin Chek1 Hdac4 Tgm2 Mlh1 Mre11a Prkdc Mlh3 Creb1 Rad9a Ccna2 Ppp1ca Exo1 Cdk2 Xrcc2 Ap2b1 Foxp3
Blm Nbn
